RIOK2
Homo sapiens, Harmonizome dataset Pathway Commons Protein-Protein Interactions

RIO kinase 2.  (NCBI Entrez Gene Database, 55781)

Link: http://www.ncbi.nlm.nih.gov/gene/55781
Set type: interacting protein
Association: protein-protein associations from low-throughput or high-throughput protein-protein interaction data
Measurement: association by data aggregation

Genes (26):
- ACACA (acetyl-CoA carboxylase alpha)
- APP (amyloid beta precursor protein)
- BEND3 (BEN domain containing 3)
- CSNK2A1 (casein kinase 2 alpha 1)
- EGFR (epidermal growth factor receptor)
- EIF3A (eukaryotic translation initiation factor 3 subunit A)
- EIF3B (eukaryotic translation initiation factor 3 subunit B)
- EIF3L (eukaryotic translation initiation factor 3 subunit L)
- EWSR1 (EWS RNA binding protein 1)
- G3BP1 (G3BP stress granule assembly factor 1)
- GFUS (GDP-L-fucose synthase)
- HECTD1 (HECT domain E3 ubiquitin protein ligase 1)
- HNF4A (hepatocyte nuclear factor 4 alpha)
- HP1BP3 (heterochromatin protein 1 binding protein 3)
- MRPS27 (mitochondrial ribosomal protein S27)
- NRF1 (nuclear respiratory factor 1)
- PARP1 (poly(ADP-ribose) polymerase 1)
- RELA (RELA proto-oncogene, NF-kB subunit)
- RPRD1A (regulation of nuclear pre-mRNA domain containing 1A)
- SMAD3 (SMAD family member 3)
- SUMO1 (small ubiquitin like modifier 1)
- TSR1 (TSR1 ribosome maturation factor)
- TXNL4B (thioredoxin like 4B)
- UBC (ubiquitin C)
- VPS26A (VPS26 retromer complex component A)
- VPS35 (VPS35 retromer complex component)
